hsa-miR-612
Homo sapiens, DIANA-TarBase v9

Targets supported by HITS-CLIP (1):
GANAB

Targets supported by Microarrays, Western Blot (1):
- MGMT (O-6-methylguanine-DNA methyltransferase)
